dicarboxylic acid transmembrane transporter activity
Homo sapiens, miEAA, miRPathDB GO Molecular function mature

microRNAs (3):
hsa-miR-6835-3p hsa-miR-6867-3p hsa-miR-4713-5p
